# small cell carcinoma

Organism: Homo sapiens
Source: Alliance of Genome Resources disease annotations
Evidence codes: IAGP association of genotype and phenotype; IDA direct assay; IEP expression pattern

A carcinoma that is an undifferentiated neoplasm composed of primitive-appearing cells.

Associated genes (10):
- IKZF3 (IKAROS family zinc finger 3): marker, IEP PMID:24823637
- TERT (telomerase reverse transcriptase): implicated, IAGP PMID:24761905
- TNF (tumor necrosis factor): marker, IEP PMID:8624296
- RB1 (RB transcriptional corepressor 1): implicated, IAGP
- IL6 (interleukin 6): marker, IEP PMID:20592377
- CHRM3 (cholinergic receptor muscarinic 3): marker, IEP PMID:20150622
- CHI3L1 (chitinase 3 like 1): marker, IEP PMID:15541818
- NQO1 (NAD(P)H quinone dehydrogenase 1): implicated, IAGP PMID:11679176
- TNFSF10 (TNF superfamily member 10): implicated, IDA PMID:16313792
- WIF1 (Wnt inhibitory factor 1): marker, IEP PMID:14517837

Further genes annotated to more specific terms (43):
ACVR1B, APOA1, APOC3, ATM, ATRX, AXIN2, BCL2, CCND1, CDKN1B, CHRNA3, CHRNA5, CHRNA9, CHRNB4, CSF1R, CYP24A1, DNMT3B, E2F1, EEF2, FAT1, FOXA1, GRP, HBB, HSPA1B, ITGB1, KDM6A,
KMT2D, KRT14, LAMA3, LAMB3, LAMC2, MAX, MTHFR, MTOR, PBRM1, PIK3R1, PTK2, RAD52, RARB, RICTOR, SKP2, TP73, TRPA1, XPO5

Identifier: DOID:0050685
Synonyms: oat cell carcinoma; oat cell carcinomas; SCCL; SCLC; SCLC1; small cell carcinomas
Parent terms: is a carcinoma
Child terms with annotated genes: lung small cell carcinoma (42); esophagus small cell carcinoma (1)
